Organism: Drosophila melanogaster
Source: Alliance of Genome Resources disease annotations
Evidence codes: IEA electronic annotation

Associated genes (1):
- mRpS29 (mitochondrial ribosomal protein S29): implicated via orthology, IEA based on DAP3 (Hsa)

Disease: Perrault syndrome 7
A Perrault syndrome that is characterized by sensorineural hearing loss and ovarian insufficiency in females and that has material basis in compound heterozygous or homozygous mutation in the DAP3 gene on chromosome 1q22.
Identifier: DOID:0061073
Synonyms: PRLTS7
Parent terms: is a Perrault syndrome
